ZNF331 (zinc finger protein 331)
Homo sapiens, TFLink, small- and large-scale evidence

Targets (296):
ABI1, ACACA, ACAD10, ACOT13, ADAP2, ADPRS, AFG2A, AHCTF1, AKAP1, AKR1A1, AMOTL2, ANKRD12, ANO8, AP1S3, ARHGEF10L, ARID1B, ARIH2OS, ASCC3, ATG4C, ATG5, ATP5F1E, AURKAIP1, B4GALT4, BRAP, BRIP1,
BRS3, BUB1, C17orf75, C1orf159, C6orf62, CACNA1A, CACNA1C, CAMK1, CARD19, CBFB, CCDC150, CDC25A, CDC5L, CDK5RAP1, CELF5, CEP104, CFDP1, CHID1, CHML, CIZ1, CLK4, CLTC, CMKLR2, CNKSR2, COQ8B,
CPAMD8, CPNE8, CREB5, CRK, CRKL, CSTF3, CTNNB1, CXCL12, CXCL2, DCPH1, DCTN4, DDIT4, DIDO1, DMAP1, DNAAF5, DNM1, DPH6, DPY19L4, DSTYK, DXO, EGLN3, EGR2, EIF5A2, ELOVL2, ENDOG,
ENPP3, EPHB3, EPS8L1, ERCC6, ESCO1, ESYT1, EXOSC3, FAM13A, FBXO32, FEM1C, FGD3, FOXE3, GADD45B, GALNT9, GBA1, GEMIN6, GIN1, GIT1, GNAL, GNG4, GPATCH4, GPX8, GSTCD, GTPBP3, HBP1,
HILPDA, HIVEP1, HMGN4, IFTAP, IGFLR1, INSR, INTS12, IPO13, IRAK4, ITGA3, KANSL3, KAT8, KCNJ6, KHSRP, KIAA1586, KLHDC9, KLHL12, KPNB1, LARP4, LCMT1, LRCOL1, LRRC41, LYPD3, LYPD6, LYSET,
MAML2, MAP3K4, MAPK10, MATCAP1, MCF2L, MED23, MFN1, MINDY3, MRPS31, MTF2, MTMR9, NCOA1, NDUFAF1, NDUFS2, NICOL1, NKIRAS1, NME1, NME2, NOC2L, NOVA1, NSL1, NUDT6, NUP210, NUP93, OPN3,
PAK1, PARD3B, PARN, PAXBP1, PCLAF, PDXK, PEX13, PFKL, PGAP2, PGBD3, PGRMC2, PHC1, PHF12, PISD, PLAC8, PLEKHG5, PLEKHM3, PODXL, POLI, POP4, POU2F1, PPIP5K2, PPP2CA, PRKCH, PRR13,
PRRC1, PRSS22, PTPA, PTRHD1, PUS10, PUS7L, RABGAP1L, RALBP1, RAPGEF4, RASSF6, RBBP9, RBM17, RBM45, REPIN1, RFFL, RHOT1, RMND1, RNF217, RPL15, RPL34, RPL37, RUSC2, RXRG, SCAND1, SCAND3,
SDE2, SDR39U1, SEC22B, SETD4, SF3A3, SHLD3, SLC13A3, SLC22A15, SLC25A10, SLC6A6, SMARCD2, SMC3, SMG8, SNAPC1, SNAPC5, SPACA6, SPEF2, SPPL3, SPSB4, SREBF1, SRFBP1, SRSF7, SSB, SSBP1, STIP1,
STK32C, STOX2, STX8, SULT6B1, SUMO1, SYNJ1, TACO1, TARS2, TATDN3, TBC1D19, TBC1D31, TCEANC2, TCF12, TDP2, TMEM242, TPRKB, TRADD, TRAPPC13, TRAPPC2, TRAPPC2B, TRDMT1, TRIM23, TRIP4, TSC22D4, TTC14,
TTI2, TUBA1B, TUBAL3, TXNIP, UBE4B, UBTF, UIMC1, USP30, USP32, USP43, USP7, VOPP1, VPS13B, WDR11, WDR59, WHR1, WNT5B, XXYLT1, ZBED6, ZC3H10, ZC3H11A, ZNF121, ZNF221, ZNF227, ZNF233,
ZNF280D, ZNF318, ZNF350, ZNF37A, ZNF391, ZNF451, ZNF506, ZNF529, ZNF554, ZNF566, ZNF568, ZNF573, ZNF708, ZNF721, ZNF76, ZNF775, ZNF793, ZNF829, ZNF84, ZNF846, ZNF879
